Mononeuritis multiplex
Homo sapiens, Enrichr library Rare Diseases AutoRIF Gene Lists

Set type: genes associated with a disease
Resource: https://amp.pharm.mssm.edu/geneshot/

Genes (115):
- ACR (acrosin)
- ADA (adenosine deaminase)
- ADM (adrenomedullin)
- ADORA1 (adenosine A1 receptor)
- ADRA2A (adrenoceptor alpha 2A)
- AFP (alpha fetoprotein)
- AIF1 (allograft inflammatory factor 1)
- AMT (aminomethyltransferase)
- APP (amyloid beta precursor protein)
- ARC (activity regulated cytoskeleton associated protein)
- ASL (argininosuccinate lyase)
- ATF3 (activating transcription factor 3)
- BAD (BCL2 associated agonist of cell death)
- BAX (BCL2 associated X, apoptosis regulator)
- BCR (BCR activator of RhoGEF and GTPase)
- BDNF (brain derived neurotrophic factor)
- BROX (BRO1 domain and CAAX motif containing)
- C3 (complement C3)
- C5 (complement C5)
- C6 (complement C6)
- C7 (complement C7)
- CA1 (carbonic anhydrase 1)
- CA2 (carbonic anhydrase 2)
- CASP3 (caspase 3)
- CAST (calpastatin)
- CCK (cholecystokinin)
- CCL2 (C-C motif chemokine ligand 2)
- CCN2 (cellular communication network factor 2)
- CCR2 (C-C motif chemokine receptor 2)
- CD14 (CD14 molecule)
- CD34 (CD34 molecule)
- CD4 (CD4 molecule)
- CD68 (CD68 molecule)
- CHIA (chitinase acidic)
- CNTF (ciliary neurotrophic factor)
- COIL (coilin)
- CRP (C-reactive protein)
- CYP19A1 (cytochrome P450 family 19 subfamily A member 1)
- DENND2B (DENN domain containing 2B)
- FAP (fibroblast activation protein alpha)
- FAS (Fas cell surface death receptor)
- FES (FES proto-oncogene, tyrosine kinase)
- FGF2 (fibroblast growth factor 2)
- FOS (Fos proto-oncogene, AP-1 transcription factor subunit)
- GAN (gigaxonin)
- GAP43 (growth associated protein 43)
- GDNF (glial cell derived neurotrophic factor)
- GFAP (glial fibrillary acidic protein)
- GSS (glutathione synthetase)
- HAL (histidine ammonia-lyase)
- HBA1 (hemoglobin subunit alpha 1)
- HP (haptoglobin)
- IL10 (interleukin 10)
- IL6 (interleukin 6)
- ITCH (itchy E3 ubiquitin protein ligase)
- KY (kyphoscoliosis peptidase)
- LARS1 (leucyl-tRNA synthetase 1)
- LBP (lipopolysaccharide binding protein)
- LEPR (leptin receptor)
- MAG (myelin associated glycoprotein)
- MALL (mal, T cell differentiation protein like)
- MBP (myelin basic protein)
- MKI67 (marker of proliferation Ki-67)
- MMP9 (matrix metallopeptidase 9)
- MOS (MOS proto-oncogene, serine/threonine kinase)
- MPO (myeloperoxidase)
- MSC (musculin)
- MSN (moesin)
- NAPB (NSF attachment protein beta)
- NAV1 (neuron navigator 1)
- NES (nestin)
- NGF (nerve growth factor)
- NMNAT1 (nicotinamide nucleotide adenylyltransferase 1)
- NMS (neuromedin S)
- NODAL (nodal growth differentiation factor)
- NOS1 (nitric oxide synthase 1)
- NOS2 (nitric oxide synthase 2)
- NPS (neuropeptide S)
- NPY (neuropeptide Y)
- NSF (N-ethylmaleimide sensitive factor, vesicle fusing ATPase)
- NUMB (NUMB endocytic adaptor protein)
- PALM (paralemmin)
- PCNA (proliferating cell nuclear antigen)
- PIP (prolactin induced protein)
- PMP22 (peripheral myelin protein 22)
- POLE (DNA polymerase epsilon, catalytic subunit)
- POMC (proopiomelanocortin)
- PRKN (parkin RBR E3 ubiquitin protein ligase)
- PTGS2 (prostaglandin-endoperoxide synthase 2)
- RAN (RAN, member RAS oncogene family)
- REN (renin)
- RHO (rhodopsin)
- RHOA (ras homolog family member A)
- SCN10A (sodium voltage-gated channel alpha subunit 10)
- SCT (secretin)
- SOD1 (superoxide dismutase 1)
- SRI (sorcin)
- SRM (spermidine synthase)
- STAM (signal transducing adaptor molecule)
- STAT3 (signal transducer and activator of transcription 3)
- TAT (tyrosine aminotransferase)
- TCF3 (transcription factor 3)
- TF (transferrin)
- TGFB1 (transforming growth factor beta 1)
- THY1 (Thy-1 cell surface antigen)
- TLR4 (toll like receptor 4)
- TNF (tumor necrosis factor)
- TNFRSF1A (TNF receptor superfamily member 1A)
- TRPV1 (transient receptor potential cation channel subfamily V member 1)
- TSPO (translocator protein)
- TTL (tubulin tyrosine ligase)
- TTPA (alpha tocopherol transfer protein)
- TTR (transthyretin)
- UCHL1 (ubiquitin C-terminal hydrolase L1)
- VIP (vasoactive intestinal peptide)
